Set: body vacuole WBPhenotype:0001395
Species: Caenorhabditis elegans
Database: WormEnrichr library Phenotypes WormBase 2018
Set type: genes associated with a phenotype

Genes (57):
- wrt-1 (Warthog protein 1 N-product)
- grd-5 (Ground-like domain-containing protein)
- ptr-8 (SSD domain-containing protein)
- grd-12 (Ground-like domain-containing protein)
- ptc-1 (Protein patched homolog 1;SSD domain-containing protein)
- ptc-3 (Protein patched homolog 3)
- vacl-14 (Protein VAC14 homolog)
- hog-1 (HintN domain-containing protein)
- tni-1 (Troponin I 1)
- grd-4 (Ground-like domain-containing protein)
- grd-14 (GRounDhog (hedgehog-like family))
- Y49E10.4 (protein disulfide-isomerase)
- nhx-3 (putative Na(+)/H(+) antiporter nhx-3)
- grd-7 (Ground-like domain-containing protein)
- ptr-18 (Patched-related protein 18)
- cdr-4 (CaDmium Responsive)
- qua-1 (Protein qua-1)
- wrt-6 (Warthog protein 6 N-product)
- wrt-7 (Warthog protein 1)
- tni-3 (Troponin I 3)
- ptr-13 (SSD domain-containing protein)
- nhr-60 (Nuclear hormone receptor family member nhr-60)
- ptr-23 (SSD domain-containing protein)
- ptr-6 (SSD domain-containing protein)
- ptr-12 (SSD domain-containing protein)
- ptr-21 (SSD domain-containing protein)
- unc-27 (Troponin I 2)
- apl-1 (Amyloid-beta-like protein)
- ptr-3 (SSD domain-containing protein)
- wrt-5 (Warthog protein 5)
- ptr-2 (SSD domain-containing protein)
- ptr-16 (SSD domain-containing protein)
- cdr-6 (CaDmium Responsive)
- grd-3 (Ground-like domain-containing protein)
- ptr-14 (SSD domain-containing protein)
- grd-8 (Ground-like domain-containing protein)
- ptr-11 (SSD domain-containing protein)
- ptr-4 (SSD domain-containing protein)
- ptr-20 (SSD domain-containing protein)
- scbp-2 (Ribosomal protein eL8/eL30/eS12/Gadd45 domain-containing protein)
- pccb-1 (Propionyl-CoA carboxylase beta chain, mitochondrial)
- C42D8.13 (ncRNA)
- wrt-4 (Warthog protein 4 N-product)
- hgrs-1 (Hepatocyte growth factor-regulated tyrosine kinase substrate)
- dlg-1 (Disks large homolog 1)
- wrt-2 (WaRThog (hedgehog-like family))
- ptr-1 (SSD domain-containing protein)
- wrt-10 (WaRThog (hedgehog-like family))
- grd-10 (Ground-like domain-containing protein)
- wrt-3 (Warthog protein 3)
- ptr-22 (SSD domain-containing protein)
- ptr-5 (SSD domain-containing protein)
- grd-13 (GRounDhog (hedgehog-like family))
- ptr-10 (SSD domain-containing protein)
- vha-8 (V-type proton ATPase subunit E)
- F02D8.1 (uncharacterized protein)
- mlt-10 (Molting protein mlt-10)
